POU2AF1 (Homo sapiens): relations recorded in MSigDB transcription factor motif sets

POU2AF1 has its expression controlled by CREB1; EBF2; ETS1; ETS2; ETV4; FOXF2; FOXQ1; GATA6; JUN; LEF1; MAF; MAZ; MEIS1; PAX6; RXRB; SMAD4; SPI1; SREBF1; TCF3; ZEB1.